Organism: Caenorhabditis elegans
Source: WormEnrichr library GO Biological Process GeneRIF
Set type: genes linked to the term through PubMed papers that mention both

Genes (13):
- bub-1 (Mitotic checkpoint serine/threonine-protein kinase bub-1)
- bub-3 (Mitotic checkpoint protein bub-3)
- clk-2 (Telomere length regulation protein clk-2)
- cyb-3 (G2/mitotic-specific cyclin-B3)
- fzy-1 (WD repeat-containing protein fzy-1)
- lis-1 (Lissencephaly-1 homolog)
- mdf-1 (uncharacterized protein)
- npp-5 (Nuclear pore complex protein 5)
- pch-2 (Putative pachytene checkpoint protein 2)
- plk-1 (Serine/threonine-protein kinase plk-1)
- san-1 (BUB1 N-terminal domain-containing protein)
- spdl-1 (Spindly-like protein spdl-1)
- zyg-11 (Early embryogenesis protein zyg-11)

Gene set: mitotic spindle checkpoint (GO:0071174)
